GO term: metanephric distal tubule morphogenesis
Species: Rattus norvegicus
Database: Gene Ontology annotations
Description: The process in which the anatomical structures of a metanephric distal tubule are generated and organized. The metanephric distal tubule is a metanephric nephron tubule that begins at the macula densa and extends to the metanephric connecting tubule.
Identifier: GO:0072287
Parent terms: is a distal tubule morphogenesis; is a metanephric nephron tubule morphogenesis; part of metanephric distal tubule development
Aspect: biological process
Evidence codes: IEA electronic annotation; ISO sequence orthology

Genes annotated directly (1):
- Pkd1 (polycystin 1, transient receptor potential channel interacting): involved in, IEA; ISO
